ZBTB40 (zinc finger and BTB domain containing 40)
Homo sapiens, ChEA3 tissue library, cervix

Content: genes co-expressed with the factor in samples of this tissue

Co-expressed genes (300):
OTUD3, NR2C2, ZNF767P, SEC31B, BLTP2, EZH1, GABRE, DIDO1, CEP85, LRP8, SUGP2, SLC7A6, ZNF740, MRPS25, UBR4, USP32P2, CACNB1, SETD5, KIAA0319L, TRIM66, ARL17A, NUDT13, DDX17, CELF1, ADCY3,
MZF1, ANKRD61, GOLGA2P5, DCAF8, NADSYN1, TSC1, TICRR, DCAF1, PDCD11, PNPLA3, AL354822.1, SMYD4, TTLL4, ZZEF1, MSL1, ECHDC2, POLR1A, VAMP1, KCNK5, FHIP1B, LARS2, ERCC3, INPP4A, PPIP5K1, AMER1,
LHX4, RAB11FIP1P1, SLC29A2, ANAPC1, USP13, DGCR6, SLC6A6, CAMKK1, IFT172, LRRC37A2, MMS19, FNBP4, RTL10, ZNF589, DELE1, CH17-258A22.4, TMEM44, NISCH, PRR14L, AC024937.6, MTFR1L, WDR33, RBM33, PTCD2, WASH2P,
ICE1, ACACA, SLC46A1, ZNF248, CUL9, PILRB, ZNF324, DDX42, OTOG, SYT17, GTF3C1, CARMIL3, TTF2, ZBTB5, SDHAP2, PLCD4, WASH5P, RP11-619A10.1, ACAD8, ZNF195, LIG3, RAF1, BRD8, UBP1, MSTO1,
TSEN2, GGT1, MADD, ZYG11A, DDX11, TRAF5, ANKRD39, GBA2, MOV10, NLK, MSI2, TP53BP1, HECTD4, TLL1, XPO5, SLC22A23, PHF12, MPP3, AC026348.1, P2RX6, DZIP1L, PRDM15, ELAC2, ZNF621, NBPF20,
SUN1, RBM28, FAM219B, METTL3, TMEM63A, TRIM27, XXBAC-B562F10.11, NPHP4, RP11-667M19.9, SLC11A2, TOP3B, RAB17, ZFYVE27, TTC19, GALT, PDP2, EGF, ACAD9, OGG1, OTULIN, LBHD1, MBTD1, ACCS, PHKA2, DRC2,
RP4-816N1.8, ATP11A, ATP7B, WDR27, NDEL1, ANAPC5, MYO19, CHD4, ZBED10P, FAM120C, MDN1, NCOR1, HIF1AN, HEMK1, ATRIP, MARCHF6, CABIN1, GGA2, NEU3, SETD6, ZNF74, GCN1, PLEKHA8, WDR59, PPIL2,
TAS2R14, CTBP2P8, PARP6, CLUHP3, DEPDC5, HERC2P2, EWSR1, GLB1L2, QSOX2, NUP98, ZSCAN20, PGAP2, B3GAT1, EMSY, TPCN1, GOLGA8B, CPSF6, IGF2R, RP11-22B23.1, DDX12P, C15orf62, ILF3, DDX39B, SRD5A1, IFT140,
TTC17, IL11RA, ASXL1, ZNF446, SLC2A11, ZNF852, ASIC1, CCT6A3P, NSD1, FAM156A, SPTAN1, CCNT1, CC2D1B, AP000347.2, ZNF623, UTP20, SNX18P1Y, L3MBTL1, AHSA2P, KANSL1, SALL4, ADCY6, KMT2A, PAN2, TRMU,
CAD, KIAA0753, NUP160, SF3B3, TENT4A, SIK2, PHLPP2, CNTROB, POTEB, KIAA1549, NUP210, SARM1, MRRF, NOD1, WDR19, ALMS1, ZNF692, MCM3AP, RBM12B, POTEI, MTOR, TYSND1, RP11-162A12.3, NSUN5P1, JRK,
PHB1P9, HEMK2, NFRKB, RGL4, RPL7P57, ZBTB37, RNF213, HERC2, ENOSF1, B4GALNT2, HERC2P9, RP11-241F15.10, CASTOR3P, QRSL1P3, BOLA2P2, SHTN1, PHF8, CDAN1, HERC2P3, THOC5, PLXND1, PRKDC, APBB3, WASH6P, SNX25,
NKTR, RBM19, CCDC57, DGCR8, ZNF398, SPIN2A, VDAC1P13, CREBZF, RPL7P14, ADAMTS13, DRG2, CFAP44, IDE, SFMBT1, USP24, HERC1, LRSAM1, DDHD1, INTS3, ANKFY1, ATP6V0A1, PTCD3, EXOSC10, SORBS2, SMG1P7
